# alveolar primary septum development

Organism: Macaca mulatta
Source: Gene Ontology annotations
Aspect: biological process
Evidence codes: IEA electronic annotation

The progression of a primary alveolar septum over time, from its formation to the mature structure. A primary alveolar septum is a specialized epithelium that surrounds the saccule as it forms.

Genes annotated directly (1):
- STRA6 (signaling receptor and transporter of retinol STRA6): involved in, IEA

Identifier: GO:0061143
Parent terms: is a lung epithelium development; part of lung saccule development
